neuroinflammatory response
Mus musculus, Gene Ontology annotations

The immediate defensive reaction by neural vertebrate tissue to infection or injury caused by chemical or physical agents.

Identifier: GO:0150076
Synonyms: nerve tissue inflammatory response; nervous tissue inflammatory response; neural tissue inflammatory response
Parent terms: is a inflammatory response
Child terms with annotated genes: glial cell activation (50); reactive gliosis (8)
Aspect: biological process
Evidence codes: IGI genetic interaction; IMP mutant phenotype; ISO sequence orthology

Genes annotated directly (14):
- Lyn (Lyn proto-oncogene, Src family tyrosine kinase): acts upstream of or within, IGI with Vps13a PMID:33941276
- Bpgm (2,3-bisphosphoglycerate mutase): acts upstream of or within, IMP PMID:32966787
- Psen2 (presenilin 2): acts upstream of or within, IGI with Psen1 (occurs in mature microglial cell) PMID:21206757; IMP (occurs in mature microglial cell) PMID:21206757
- Vps13a (vacuolar protein sorting 13A): acts upstream of or within, IGI with Lyn PMID:33941276; IMP PMID:33941276
- Il4 (interleukin 4): involved in, ISO
- Ulk4 (unc-51-like kinase 4): acts upstream of or within, IMP (occurs in corpus callosum) PMID:29034508
- Vps54 (VPS54 GARP complex subunit): involved in, IMP PMID:29890290
- Ccdc39 (coiled-coil domain containing 39): acts upstream of or within, IMP PMID:34992132
- Ifng (interferon gamma): involved in, ISO
- Trem2 (triggering receptor expressed on myeloid cells 2): involved in, IMP PMID:29859094
- Naglu (alpha-N-acetylglucosaminidase (Sanfilippo disease IIIB)): acts upstream of or within, IMP PMID:26607664
- Adcy8 (adenylate cyclase 8): involved in, IMP PMID:12441059
- Adcy1 (adenylate cyclase 1): involved in, IMP PMID:12441059
- Nr3c1 (nuclear receptor subfamily 3, group C, member 1): involved in, IMP PMID:29890290

Further genes annotated to more specific terms (52):
- Adora2a (adenosine A2a receptor)
- Ager (advanced glycosylation end product-specific receptor)
- Agt (angiotensinogen)
- Aif1 (allograft inflammatory factor 1)
- App (amyloid beta precursor protein)
- C1qa (complement component 1, q subcomponent, alpha polypeptide)
- C5ar1 (complement component 5a receptor 1)
- Casp1 (caspase 1)
- Clu (clusterin)
- Cntf (ciliary neurotrophic factor)
- Csf1r (colony stimulating factor 1 receptor)
- Cx3cl1 (C-X3-C motif chemokine ligand 1)
- Cx3cr1 (C-X3-C motif chemokine receptor 1)
- Egfr (epidermal growth factor receptor)
- Fpr2 (formyl peptide receptor 2)
- Fpr3 (formyl peptide receptor 3)
- Gnat2 (G protein subunit alpha transducin 2)
- Grn (granulin)
- Ifngr1 (interferon gamma receptor 1)
- Ifngr2 (interferon gamma receptor 2)
- Il10 (interleukin 10)
- Il10ra (interleukin 10 receptor, alpha)
- Il13 (interleukin 13)
- Il1b (interleukin 1 beta)
- Il33 (interleukin 33)
- Itgam (integrin alpha M)
- Itgb1 (integrin beta 1 (fibronectin receptor beta))
- Jak2 (Janus kinase 2)
- Jun (Jun proto-oncogene, AP-1 transcription factor subunit)
- Kcnj8 (potassium inwardly-rectifying channel, subfamily J, member 8)
- Large1 (LARGE xylosyl- and glucuronyltransferase 1)
- Lrp1 (low density lipoprotein receptor-related protein 1)
- Mir7116 (microRNA 7116)
- Myo5a (myosin VA)
- Nampt (nicotinamide phosphoribosyltransferase)
- Pomgnt1 (protein O-linked mannose beta 1,2-N-acetylglucosaminyltransferase)
- Pomt2 (protein-O-mannosyltransferase 2)
- Psen1 (presenilin 1)
- Slc9a6 (solute carrier family 9 (sodium/hydrogen exchanger), member 6)
- Smo (smoothened, frizzled class receptor)
- Snca (synuclein, alpha)
- Tlr1 (toll-like receptor 1)
- Tlr2 (toll-like receptor 2)
- Tlr3 (toll-like receptor 3)
- Tlr4 (toll-like receptor 4)
- Tlr6 (toll-like receptor 6)
- Tlr9 (toll-like receptor 9)
- Tnf (tumor necrosis factor)
- Tnfrsf1a (tumor necrosis factor receptor superfamily, member 1a)
- Trpv1 (transient receptor potential cation channel, subfamily V, member 1)
- Tyrobp (TYRO protein tyrosine kinase binding protein)
- Zeb2 (zinc finger E-box binding homeobox 2)
